Noncancerous mole
Homo sapiens, Enrichr library DisGeNET

Set type: genes associated with a disease
Resource: https://www.disgenet.org

Genes (29):
RBM28, KLLN, PTEN, HRAS, MPL, AKT1, SUFU, NRAS, KRAS, PTCH1, PTCH2, TYR, SEC23B, COL5A1, IGF2, COL3A1, SDHB, FGFR3, PTPN11, FGFR2, PIK3CA, HPS1, SDHC, PRKAR1A, SDHD,
SMARCAL1, RAF1, BRAF, TP63
